PPP1R18
Homo sapiens, miEAA, miRTarBase mature

microRNAs (42):
- hsa-miR-200b-3p
- hsa-miR-200c-3p
- hsa-miR-324-5p
- hsa-miR-3973
- hsa-miR-4251
- hsa-miR-429
- hsa-miR-449b-3p
- hsa-miR-4786-3p
- hsa-miR-4796-3p
- hsa-miR-539-5p
- hsa-miR-548a-5p
- hsa-miR-548ab
- hsa-miR-548ad-5p
- hsa-miR-548ae-5p
- hsa-miR-548ak
- hsa-miR-548am-5p
- hsa-miR-548ap-5p
- hsa-miR-548aq-5p
- hsa-miR-548ar-5p
- hsa-miR-548as-5p
- hsa-miR-548au-5p
- hsa-miR-548ay-5p
- hsa-miR-548az-5p
- hsa-miR-548b-5p
- hsa-miR-548bb-5p
- hsa-miR-548c-5p
- hsa-miR-548d-5p
- hsa-miR-548h-5p
- hsa-miR-548i
- hsa-miR-548j-5p
- hsa-miR-548o-5p
- hsa-miR-548t-5p
- hsa-miR-548w
- hsa-miR-548y
- hsa-miR-559
- hsa-miR-671-5p
- hsa-miR-6894-5p
- hsa-miR-7154-3p
- hsa-miR-765
- hsa-miR-766-5p
- hsa-miR-7847-3p
- hsa-miR-8084
